Transcription factor: PML (PML nuclear body scaffold)
Species: Homo sapiens
Database: TransmiR v3, ChIP-seq

Level 1: binding at a predicted promoter (177):
hsa-mir-6777, hsa-mir-1302-10, hsa-mir-548aa-2, hsa-mir-12130, hsa-mir-2355, hsa-mir-103a-1, hsa-mir-8075, hsa-mir-1303, hsa-mir-6859-2, hsa-mir-4539, hsa-mir-3198-2, hsa-mir-5194, hsa-mir-11401, hsa-mir-4425, hsa-mir-500a, hsa-mir-6730, hsa-mir-29b-2, hsa-mir-1200, hsa-mir-4304, hsa-mir-3155a, hsa-mir-6716, hsa-mir-1843, hsa-mir-4508, hsa-mir-1302-2, hsa-mir-3678,
hsa-mir-4513, hsa-mir-3184, hsa-mir-5188, hsa-mir-4257, hsa-mir-5692c-2, hsa-mir-9898, hsa-mir-10392, hsa-mir-606, hsa-mir-639, hsa-mir-129-1, hsa-mir-4505, hsa-mir-532, hsa-mir-2467, hsa-mir-6081, hsa-mir-5698, hsa-mir-4753, hsa-mir-1229, hsa-mir-4296, hsa-mir-3202-2, hsa-mir-500b, hsa-mir-3913-1, hsa-mir-27b, hsa-mir-3190, hsa-mir-502, hsa-mir-24-1,
hsa-mir-3648-2, hsa-mir-33b, hsa-mir-4674, hsa-mir-4457, hsa-mir-6882, hsa-mir-501, hsa-mir-8072, hsa-mir-5696, hsa-mir-4420, hsa-mir-4660, hsa-mir-4440, hsa-mir-12119, hsa-mir-219a-1, hsa-mir-6717, hsa-mir-5688, hsa-mir-9903, hsa-mir-6077, hsa-mir-760, hsa-mir-30b, hsa-mir-661, hsa-mir-4795, hsa-mir-10393, hsa-mir-4497, hsa-mir-670, hsa-mir-5088,
hsa-mir-4441, hsa-mir-4716, hsa-mir-4289, hsa-mir-4442, hsa-mir-7845, hsa-mir-658, hsa-mir-4256, hsa-mir-3913-2, hsa-mir-92b, hsa-mir-30d, hsa-mir-23b, hsa-mir-1284, hsa-mir-4754, hsa-mir-12136, hsa-mir-5787, hsa-mir-6859-4, hsa-mir-3928, hsa-mir-5093, hsa-mir-326, hsa-mir-7159, hsa-mir-141, hsa-mir-4737, hsa-mir-10396a, hsa-mir-4712, hsa-mir-6773,
hsa-mir-1234, hsa-mir-3178, hsa-mir-4537, hsa-mir-1296, hsa-mir-4511, hsa-mir-1271, hsa-mir-660, hsa-mir-3143, hsa-mir-130a, hsa-mir-3132, hsa-mir-129-2, hsa-mir-6832, hsa-mir-4484, hsa-mir-181d, hsa-mir-5684, hsa-mir-4683, hsa-mir-144, hsa-mir-107, hsa-mir-4638, hsa-mir-362, hsa-mir-6746, hsa-mir-4503, hsa-mir-10397, hsa-mir-1302-3, hsa-mir-4522,
hsa-mir-6889, hsa-mir-4732, hsa-mir-6513, hsa-mir-6863, hsa-mir-6504, hsa-mir-451a, hsa-mir-4728, hsa-mir-6073, hsa-mir-4252, hsa-mir-2861, hsa-mir-7854, hsa-mir-5087, hsa-mir-10399, hsa-mir-4757, hsa-mir-188, hsa-mir-6799, hsa-mir-548aw, hsa-mir-5693, hsa-mir-8076, hsa-mir-1301, hsa-mir-4489, hsa-mir-555, hsa-mir-1976, hsa-mir-4632, hsa-mir-6529,
hsa-mir-548c, hsa-mir-181c, hsa-mir-4477b, hsa-mir-7846, hsa-mir-197, hsa-mir-564, hsa-mir-7849, hsa-mir-1180, hsa-mir-4437, hsa-mir-4496, hsa-mir-6854, hsa-mir-29c, hsa-mir-4439, hsa-mir-943, hsa-mir-5584, hsa-mir-10394, hsa-mir-548f-3, hsa-mir-4655, hsa-mir-200c, hsa-mir-6823, hsa-mir-4263, hsa-mir-548o, hsa-mir-4538, hsa-mir-3960, hsa-mir-615,
hsa-mir-4507, hsa-mir-3679

Level 2: binding at a promoter supported by high-throughput data (293):
hsa-let-7i, hsa-mir-1181, hsa-mir-1226, hsa-mir-1236, hsa-mir-1244-1, hsa-mir-1248, hsa-mir-1254-1, hsa-mir-1255b-2, hsa-mir-1256, hsa-mir-126, hsa-mir-1266, hsa-mir-1278, hsa-mir-1285-1, hsa-mir-1288, hsa-mir-1291, hsa-mir-1292, hsa-mir-1293, hsa-mir-1302-5, hsa-mir-1304, hsa-mir-1306, hsa-mir-1307, hsa-mir-1322, hsa-mir-1343, hsa-mir-140, hsa-mir-142,
hsa-mir-146a, hsa-mir-148b, hsa-mir-151a, hsa-mir-1537, hsa-mir-1539, hsa-mir-155, hsa-mir-15b, hsa-mir-16-2, hsa-mir-17, hsa-mir-181a-2, hsa-mir-181b-2, hsa-mir-186, hsa-mir-18a, hsa-mir-191, hsa-mir-1914, hsa-mir-194-1, hsa-mir-19a, hsa-mir-19b-1, hsa-mir-20a, hsa-mir-21, hsa-mir-2110, hsa-mir-215, hsa-mir-223, hsa-mir-2277, hsa-mir-2278,
hsa-mir-2909, hsa-mir-3064, hsa-mir-30c-1, hsa-mir-30e, hsa-mir-3115, hsa-mir-3121, hsa-mir-3122, hsa-mir-3128, hsa-mir-3130-2, hsa-mir-3136, hsa-mir-3138, hsa-mir-3142, hsa-mir-3146, hsa-mir-3150a, hsa-mir-3153, hsa-mir-3157, hsa-mir-3158-1, hsa-mir-3160-1, hsa-mir-3175, hsa-mir-3177, hsa-mir-3189, hsa-mir-3193, hsa-mir-32, hsa-mir-320a, hsa-mir-320b-2,
hsa-mir-324, hsa-mir-33a, hsa-mir-342, hsa-mir-3605, hsa-mir-3607, hsa-mir-3614, hsa-mir-3615, hsa-mir-3618, hsa-mir-3651, hsa-mir-3652, hsa-mir-3654, hsa-mir-3655, hsa-mir-3656, hsa-mir-3662, hsa-mir-3675, hsa-mir-3677, hsa-mir-3680-1, hsa-mir-3684, hsa-mir-3912, hsa-mir-3916, hsa-mir-3917, hsa-mir-3942, hsa-mir-3944, hsa-mir-423, hsa-mir-425,
hsa-mir-4295, hsa-mir-4308, hsa-mir-4315-1, hsa-mir-4315-2, hsa-mir-4422, hsa-mir-4434, hsa-mir-4435-2, hsa-mir-4444-1, hsa-mir-4446, hsa-mir-4448, hsa-mir-4449, hsa-mir-4459, hsa-mir-4461, hsa-mir-4467, hsa-mir-4482, hsa-mir-4485, hsa-mir-4498, hsa-mir-4504, hsa-mir-4506, hsa-mir-4512, hsa-mir-4515, hsa-mir-4518, hsa-mir-4523, hsa-mir-4639, hsa-mir-4642,
hsa-mir-4644, hsa-mir-4646, hsa-mir-4648, hsa-mir-4651, hsa-mir-4657, hsa-mir-4663, hsa-mir-4666a, hsa-mir-4668, hsa-mir-4673, hsa-mir-4685, hsa-mir-4706, hsa-mir-4707, hsa-mir-4720, hsa-mir-4721, hsa-mir-4723, hsa-mir-4727, hsa-mir-4730, hsa-mir-4738, hsa-mir-4751, hsa-mir-4761, hsa-mir-4765, hsa-mir-4771-2, hsa-mir-4777, hsa-mir-4779, hsa-mir-4782,
hsa-mir-4786, hsa-mir-4804, hsa-mir-484, hsa-mir-486-1, hsa-mir-499a, hsa-mir-5000, hsa-mir-5001, hsa-mir-5006, hsa-mir-5009, hsa-mir-5047, hsa-mir-5089, hsa-mir-5090, hsa-mir-5091, hsa-mir-5094, hsa-mir-5196, hsa-mir-544b, hsa-mir-548d-1, hsa-mir-548k, hsa-mir-548l, hsa-mir-548o-2, hsa-mir-548u, hsa-mir-550a-2, hsa-mir-553, hsa-mir-554, hsa-mir-558,
hsa-mir-5581, hsa-mir-5582, hsa-mir-5585, hsa-mir-559, hsa-mir-5695, hsa-mir-5697, hsa-mir-579, hsa-mir-580, hsa-mir-581, hsa-mir-586, hsa-mir-588, hsa-mir-589, hsa-mir-593, hsa-mir-598, hsa-mir-607, hsa-mir-6070, hsa-mir-6079, hsa-mir-611, hsa-mir-612, hsa-mir-6125, hsa-mir-6133, hsa-mir-614, hsa-mir-616, hsa-mir-623, hsa-mir-625,
hsa-mir-627, hsa-mir-630, hsa-mir-632, hsa-mir-636, hsa-mir-643, hsa-mir-644a, hsa-mir-647, hsa-mir-6501, hsa-mir-6506, hsa-mir-6508, hsa-mir-6512, hsa-mir-6514, hsa-mir-6515, hsa-mir-6516, hsa-mir-659, hsa-mir-664a, hsa-mir-6728, hsa-mir-6729, hsa-mir-6732, hsa-mir-6733, hsa-mir-6735, hsa-mir-6739, hsa-mir-6741, hsa-mir-6743, hsa-mir-6747,
hsa-mir-6748, hsa-mir-6751, hsa-mir-6755, hsa-mir-6758, hsa-mir-6759, hsa-mir-6762, hsa-mir-6766, hsa-mir-6774, hsa-mir-6779, hsa-mir-6780b, hsa-mir-6781, hsa-mir-6783, hsa-mir-6797, hsa-mir-6798, hsa-mir-6801, hsa-mir-6802, hsa-mir-6803, hsa-mir-6804, hsa-mir-6805, hsa-mir-6806, hsa-mir-6807, hsa-mir-6812, hsa-mir-6826, hsa-mir-6831, hsa-mir-6835,
hsa-mir-6837, hsa-mir-6838, hsa-mir-6839, hsa-mir-6840, hsa-mir-6844, hsa-mir-6847, hsa-mir-6848, hsa-mir-6849, hsa-mir-6850, hsa-mir-6851, hsa-mir-6855, hsa-mir-6856, hsa-mir-6859-1, hsa-mir-6859-3, hsa-mir-6862-1, hsa-mir-6862-2, hsa-mir-6864, hsa-mir-6865, hsa-mir-6866, hsa-mir-6868, hsa-mir-6874, hsa-mir-6877, hsa-mir-6878, hsa-mir-6884, hsa-mir-6886,
hsa-mir-6890, hsa-mir-7-1, hsa-mir-7111, hsa-mir-761, hsa-mir-762, hsa-mir-7705, hsa-mir-7706, hsa-mir-7847, hsa-mir-7851, hsa-mir-7974, hsa-mir-8077, hsa-mir-877, hsa-mir-92a-1, hsa-mir-933, hsa-mir-937, hsa-mir-939, hsa-mir-940, hsa-mir-942
